Organism: Drosophila melanogaster
Source: Alliance of Genome Resources disease annotations
Evidence codes: IEA electronic annotation

Associated genes (12):
- dpn (deadpan): marker via orthology, IEA based on HES1 (Hsa)
- Pvr (PDGF- and VEGF-receptor related): marker via orthology, IEA based on KDR (Hsa)
- E(spl)mbeta-HLH (Enhancer of split mbeta, helix-loop-helix): marker via orthology, IEA based on HES1 (Hsa)
- E(spl)mgamma-HLH (Enhancer of split mgamma, helix-loop-helix): marker via orthology, IEA based on HES1 (Hsa)
- hry (hairy): marker via orthology, IEA based on HES1 (Hsa)
- Eph (Eph receptor tyrosine kinase): marker via orthology, IEA based on EPHB4 (Hsa)
- C901 (C901): marker via orthology, IEA based on NOTCH4 (Hsa)
- Pten (Phosphatase and tensin homolog): marker via orthology, IEA based on PTEN (Hsa)
- Delta (delta): marker via orthology, IEA based on DLL4 (Hsa)
- Hey (Hairy/E(spl)-related with YRPW motif): marker via orthology, IEA based on HEY1 (Hsa), HEY2 (Hsa)
- E(spl)m7-HLH (Enhancer of split m7, helix-loop-helix): marker via orthology, IEA based on HES1 (Hsa)
- N (Notch): marker via orthology, IEA based on NOTCH1 (Hsa)

Disease: hemangiopericytoma
A hemangiopericytic tumor that is a soft tissue sarcoma and originates in the pericytes in the walls of capillaries.
Identifier: DOID:264
Synonyms: haemangiopericytic meningioma; hemangiopericytomas
Parent terms: is a connective tissue cancer; is a hemangiopericytic tumor
